Hairy Cell Leukemia
Homo sapiens, Enrichr library MAGMA Drugs and Diseases

Set type: genes mapped to variants associated with a trait
Resource: https://github.com/nybell/drugsets/tree/main/DATA/GENESETS

Genes (21):
- ADA (adenosine deaminase)
- BCL2L2 (BCL2 like 2)
- CDKN1A (cyclin dependent kinase inhibitor 1A)
- DCK (deoxycytidine kinase)
- DIABLO (diablo IAP-binding mitochondrial protein)
- IL2RA (interleukin 2 receptor subunit alpha)
- NFE2L2 (NFE2 like bZIP transcription factor 2)
- NT5C1A (5'-nucleotidase, cytosolic IA)
- PNP (purine nucleoside phosphorylase)
- POLA1 (DNA polymerase alpha 1, catalytic subunit)
- POLE (DNA polymerase epsilon, catalytic subunit)
- POLE2 (DNA polymerase epsilon 2, accessory subunit)
- POLE3 (DNA polymerase epsilon 3, accessory subunit)
- POLE4 (DNA polymerase epsilon 4, accessory subunit)
- RRM1 (ribonucleotide reductase catalytic subunit M1)
- RRM2 (ribonucleotide reductase regulatory subunit M2)
- RRM2B (ribonucleotide reductase regulatory TP53 inducible subunit M2B)
- TGFB1 (transforming growth factor beta 1)
- TP53 (tumor protein p53)
- XIAP (X-linked inhibitor of apoptosis)
- YES1 (YES proto-oncogene 1, Src family tyrosine kinase)
